Curated Gene Ontology annotations of one organism
Evidence codes: ISS sequence or structural similarity

removal of superoxide radicals (biological process, GO:0019430)
- mb (Myoglobin): involved in, ISS

sarcoplasm (cellular component, GO:0016528)
- mb: located in, ISS

nitrite reductase activity (molecular function, GO:0098809)
- mb: enables, ISS

oxygen carrier activity (molecular function, GO:0005344)
- mb: enables, ISS

peroxidase activity (molecular function, GO:0004601)
- mb: enables, ISS

Organism: Thunnus alalunga
